Organism: Homo sapiens
Source: Harmonizome dataset GO Biological Process Annotations 2015
Set type: biological process

Genes (156):
ACVR2B, ADAM19, ADAP2, ADIPOR2, ADM, ADRA1A, ADRA1B, ALPK3, APLNR, ASXL2, ATM, BCOR, BMP10, BMP2, BORCS8, CAD, CALCRL, CASP3, CASP8, CDKL1, CHD7, CITED2, COL3A1, COX17, CRIP1,
CRIPTO, CRKL, CXADR, DVL2, ECE1, ECE2, EDN1, EDNRA, EP300, EPOR, ERBB2, ERBB3, ERBB4, FBN1, FGF12, FGF19, FOXC1, FOXC2, FOXF1, FOXL1, FOXP4, GAB1, GJA1, GLI2, GLI3,
GNA11, GNAQ, GRK2, GYS1, HAND1, HAND2, HDAC5, HDAC9, HEXIM1, HOPX, ID1, ID3, IFT25, IRX4, ITGA3, ITGA4, JMJD6, KCNJ8, MAP2K5, MB, MED12, MEF2A, MEF2C, MEF2D, MICAL2,
MIXL1, MKKS, MNAT1, MOSPD3, MTERF4, MYH10, MYH6, MYH7, NCOA6, NF1, NFATC1, NFATC3, NFATC4, NKX2-5, NKX3-1, NOTCH1, OSR1, OXCT1, OXT, OXTR, PAX3, PBRM1, PCNA, PCSK5, PDGFB,
PDLIM3, PKD1, PKD2, PKP2, PLCE1, POFUT1, POU6F1, PPARA, PPARD, PPARG, PPP3CB, PRKDC, PTEN, PTPN11, PTPRJ, RAF1, RAMP2, RB1CC1, RBM20, RBP4, RIPPLY3, RPS6KA2, RXRG, SALL1, SCUBE1,
SENP2, SH3PXD2B, SHC1, SHH, SHOX2, SMYD1, SOD2, SOX4, SPARC, SRF, SRI, STRA6, TAB2, TAFAZZIN, TBX1, TBX5, TCAP, TCF25, TEK, TGFB2, TGFBR1, TGFBR2, TH, TNNI3, TP53BP2,
TSC2, VCAM1, VCAN, WT1, ZFP36L1, ZFPM1

Gene set: heart development
The process whose specific outcome is the progression of the heart over time, from its formation to the mature structure. The heart is a hollow, muscular organ, which, by contracting rhythmically, keeps up the circulation of the blood. (Gene Ontology, GO_0007507)
Link: http://amigo.geneontology.org/amigo/term/GO:0007507
